Organism: Danio rerio
Source: Alliance of Genome Resources disease annotations
Evidence codes: IEA electronic annotation

Associated genes (2):
- exoc5 (exocyst complex component 5): implicated via orthology, IEA based on Exoc5 (Mmu)
- mocos (molybdenum cofactor sulfurase): implicated via orthology, IEA based on Mocos (Mmu)

Disease: obstructive nephropathy
A kidney disease characterized by kidney damage and dysfunction resulting from urinary tract obstruction.
Identifier: DOID:0070314
Synonyms: CON; congenital obstructive nephropathy
Parent terms: is a kidney disease
